Set: microtubule nucleation
Species: Homo sapiens
Database: Harmonizome dataset GO Biological Process Annotations 2025
Description: The process in which tubulin alpha-beta heterodimers begin aggregation to form an oligomeric tubulin structure (a microtubule seed). Microtubule nucleation is the initiating step in the formation of a microtubule in the absence of any existing microtubules ('de novo' microtubule formation). (Gene Ontology, GO_0007020)
Link: http://amigo.geneontology.org/amigo/term/GO:0007020
Set type: biological process
Association: gene-biological process associations from curated gene annotations
Measurement: association by literature curation

Genes (27):
- SLAIN2 (SLAIN family member 2)
- TPX2 (TPX2 microtubule nucleation factor)
- TUBGCP5 (tubulin gamma complex component 5)
- CPAP (centrosome assembly and centriole elongation protein)
- TUBGCP6 (tubulin gamma complex component 6)
- TUBGCP4 (tubulin gamma complex component 4)
- HAUS2 (HAUS augmin like complex subunit 2)
- TPPP (tubulin polymerization promoting protein)
- SSNA1 (SS nuclear autoantigen 1)
- CLASP2 (cytoplasmic linker associated protein 2)
- TUBG1 (tubulin gamma 1)
- TUBG2 (tubulin gamma 2)
- AKAP9 (A-kinase anchoring protein 9)
- NEDD1 (NEDD1 gamma-tubulin ring complex targeting factor)
- CLASP1 (cytoplasmic linker associated protein 1)
- GOLGA2 (golgin A2)
- CCDC57 (coiled-coil domain containing 57)
- SLAIN1 (SLAIN family member 1)
- RANBP9 (RAN binding protein 9)
- PCNT (pericentrin)
- TUBGCP2 (tubulin gamma complex component 2)
- NDE1 (nudE neurodevelopment protein 1)
- BLOC1S2 (biogenesis of lysosomal organelles complex 1 subunit 2)
- CSNK1D (casein kinase 1 delta)
- TUBGCP3 (tubulin gamma complex component 3)
- NDEL1 (nudE neurodevelopment protein 1 like 1)
- CCDC66 (coiled-coil domain containing 66)
